Organism: Homo sapiens
Source: miEAA, GO Annotations indirect mature

microRNAs (396):
hsa-let-7a-3p, hsa-let-7b-3p, hsa-let-7b-5p, hsa-let-7f-1-3p, hsa-let-7f-2-3p, hsa-miR-1-3p, hsa-miR-100-5p, hsa-miR-105-5p, hsa-miR-106b-5p, hsa-miR-107, hsa-miR-10b-5p, hsa-miR-1178-5p, hsa-miR-1185-1-3p, hsa-miR-1185-2-3p, hsa-miR-1203, hsa-miR-1207-5p, hsa-miR-1224-3p, hsa-miR-1229-3p, hsa-miR-1236-3p, hsa-miR-1246, hsa-miR-1249-5p, hsa-miR-125a-5p, hsa-miR-125b-5p, hsa-miR-126-3p, hsa-miR-1260a,
hsa-miR-1260b, hsa-miR-1264, hsa-miR-127-5p, hsa-miR-1277-5p, hsa-miR-128-3p, hsa-miR-1284, hsa-miR-129-1-3p, hsa-miR-1297, hsa-miR-1302, hsa-miR-1303, hsa-miR-130a-3p, hsa-miR-130b-3p, hsa-miR-130b-5p, hsa-miR-132-3p, hsa-miR-1321, hsa-miR-133b, hsa-miR-1343-5p, hsa-miR-135b-3p, hsa-miR-138-5p, hsa-miR-142-3p, hsa-miR-143-3p, hsa-miR-148b-3p, hsa-miR-149-3p, hsa-miR-152-3p, hsa-miR-153-3p,
hsa-miR-155-5p, hsa-miR-15a-5p, hsa-miR-15b-5p, hsa-miR-16-5p, hsa-miR-181a-5p, hsa-miR-182-5p, hsa-miR-1827, hsa-miR-183-5p, hsa-miR-184, hsa-miR-185-3p, hsa-miR-185-5p, hsa-miR-186-5p, hsa-miR-188-5p, hsa-miR-18a-3p, hsa-miR-190a-3p, hsa-miR-191-5p, hsa-miR-1910-5p, hsa-miR-1915-3p, hsa-miR-192-3p, hsa-miR-192-5p, hsa-miR-193a-3p, hsa-miR-193b-3p, hsa-miR-193b-5p, hsa-miR-195-5p, hsa-miR-196b-5p,
hsa-miR-1976, hsa-miR-199a-3p, hsa-miR-199a-5p, hsa-miR-19a-3p, hsa-miR-19b-3p, hsa-miR-203a-3p, hsa-miR-203b-3p, hsa-miR-205-5p, hsa-miR-2054, hsa-miR-206, hsa-miR-210-3p, hsa-miR-216a-3p, hsa-miR-218-5p, hsa-miR-219b-3p, hsa-miR-22-3p, hsa-miR-222-3p, hsa-miR-224-5p, hsa-miR-23a-3p, hsa-miR-24-3p, hsa-miR-2467-3p, hsa-miR-25-5p, hsa-miR-26a-1-3p, hsa-miR-26a-5p, hsa-miR-26b-5p, hsa-miR-27a-3p,
hsa-miR-27a-5p, hsa-miR-299-3p, hsa-miR-29a-3p, hsa-miR-29a-5p, hsa-miR-29b-3p, hsa-miR-302a-3p, hsa-miR-302b-3p, hsa-miR-302c-3p, hsa-miR-302d-3p, hsa-miR-302f, hsa-miR-3065-3p, hsa-miR-30b-5p, hsa-miR-30c-5p, hsa-miR-31-3p, hsa-miR-3120-3p, hsa-miR-3121-5p, hsa-miR-3124-3p, hsa-miR-3126-5p, hsa-miR-3135b, hsa-miR-3140-5p, hsa-miR-3150a-3p, hsa-miR-3150b-3p, hsa-miR-3153, hsa-miR-3162-5p, hsa-miR-3175,
hsa-miR-3187-3p, hsa-miR-3189-5p, hsa-miR-3191-5p, hsa-miR-32-3p, hsa-miR-320a-3p, hsa-miR-324-3p, hsa-miR-326, hsa-miR-328-3p, hsa-miR-329-3p, hsa-miR-330-5p, hsa-miR-335-5p, hsa-miR-338-5p, hsa-miR-339-5p, hsa-miR-33a-3p, hsa-miR-340-5p, hsa-miR-342-3p, hsa-miR-346, hsa-miR-34a-5p, hsa-miR-34b-3p, hsa-miR-34c-5p, hsa-miR-3606-3p, hsa-miR-3616-5p, hsa-miR-362-3p, hsa-miR-3659, hsa-miR-365a-3p,
hsa-miR-365b-3p, hsa-miR-3674, hsa-miR-3678-3p, hsa-miR-3679-3p, hsa-miR-3681-3p, hsa-miR-3689d, hsa-miR-369-3p, hsa-miR-3690, hsa-miR-371a-5p, hsa-miR-374a-5p, hsa-miR-374b-5p, hsa-miR-377-3p, hsa-miR-378a-3p, hsa-miR-378a-5p, hsa-miR-378b, hsa-miR-378c, hsa-miR-378d, hsa-miR-378e, hsa-miR-378f, hsa-miR-378h, hsa-miR-378i, hsa-miR-382-3p, hsa-miR-383-3p, hsa-miR-3909, hsa-miR-3929,
hsa-miR-3941, hsa-miR-409-3p, hsa-miR-409-5p, hsa-miR-410-3p, hsa-miR-421, hsa-miR-422a, hsa-miR-424-5p, hsa-miR-425-3p, hsa-miR-425-5p, hsa-miR-4254, hsa-miR-4279, hsa-miR-4298, hsa-miR-4306, hsa-miR-4311, hsa-miR-4320, hsa-miR-4435, hsa-miR-4438, hsa-miR-4465, hsa-miR-4467, hsa-miR-4468, hsa-miR-4478, hsa-miR-4510, hsa-miR-4519, hsa-miR-451a, hsa-miR-4524a-3p,
hsa-miR-4524b-3p, hsa-miR-4530, hsa-miR-455-3p, hsa-miR-4635, hsa-miR-4638-3p, hsa-miR-4643, hsa-miR-4644, hsa-miR-4648, hsa-miR-4649-3p, hsa-miR-4658, hsa-miR-4659a-3p, hsa-miR-4659b-3p, hsa-miR-4667-5p, hsa-miR-4668-5p, hsa-miR-4669, hsa-miR-4689, hsa-miR-4693-3p, hsa-miR-4695-5p, hsa-miR-4700-5p, hsa-miR-4701-5p, hsa-miR-4716-3p, hsa-miR-4722-5p, hsa-miR-4723-5p, hsa-miR-4728-5p, hsa-miR-4731-3p,
hsa-miR-4731-5p, hsa-miR-4735-5p, hsa-miR-4739, hsa-miR-4742-3p, hsa-miR-4753-3p, hsa-miR-4755-3p, hsa-miR-4756-5p, hsa-miR-4757-3p, hsa-miR-4758-3p, hsa-miR-4768-3p, hsa-miR-4768-5p, hsa-miR-4775, hsa-miR-4784, hsa-miR-4789-3p, hsa-miR-4789-5p, hsa-miR-4795-5p, hsa-miR-4801, hsa-miR-483-5p, hsa-miR-485-3p, hsa-miR-485-5p, hsa-miR-488-5p, hsa-miR-493-3p, hsa-miR-494-3p, hsa-miR-495-3p, hsa-miR-496,
hsa-miR-497-5p, hsa-miR-499a-3p, hsa-miR-499b-3p, hsa-miR-5008-5p, hsa-miR-501-5p, hsa-miR-5011-5p, hsa-miR-502-5p, hsa-miR-505-3p, hsa-miR-508-5p, hsa-miR-5088-3p, hsa-miR-511-5p, hsa-miR-513a-3p, hsa-miR-513b-5p, hsa-miR-513c-3p, hsa-miR-518c-5p, hsa-miR-5192, hsa-miR-520c-3p, hsa-miR-532-3p, hsa-miR-542-3p, hsa-miR-548c-3p, hsa-miR-548s, hsa-miR-5580-3p, hsa-miR-5580-5p, hsa-miR-5582-5p, hsa-miR-5585-3p,
hsa-miR-5586-3p, hsa-miR-5589-5p, hsa-miR-5680, hsa-miR-5683, hsa-miR-5691, hsa-miR-5692b, hsa-miR-5692c, hsa-miR-5697, hsa-miR-5698, hsa-miR-5699-5p, hsa-miR-573, hsa-miR-574-5p, hsa-miR-582-3p, hsa-miR-582-5p, hsa-miR-588, hsa-miR-590-3p, hsa-miR-591, hsa-miR-603, hsa-miR-6072, hsa-miR-6081, hsa-miR-6083, hsa-miR-6127, hsa-miR-6129, hsa-miR-6130, hsa-miR-6133,
hsa-miR-615-3p, hsa-miR-616-5p, hsa-miR-6165, hsa-miR-625-3p, hsa-miR-630, hsa-miR-637, hsa-miR-6500-3p, hsa-miR-6502-3p, hsa-miR-6503-3p, hsa-miR-6515-5p, hsa-miR-654-3p, hsa-miR-658, hsa-miR-665, hsa-miR-6731-5p, hsa-miR-6733-3p, hsa-miR-6733-5p, hsa-miR-6739-5p, hsa-miR-6746-5p, hsa-miR-6758-5p, hsa-miR-6760-5p, hsa-miR-6763-5p, hsa-miR-6764-3p, hsa-miR-6764-5p, hsa-miR-6765-3p, hsa-miR-6770-3p,
hsa-miR-6771-5p, hsa-miR-6785-5p, hsa-miR-6787-3p, hsa-miR-6790-5p, hsa-miR-6794-5p, hsa-miR-6797-5p, hsa-miR-6798-5p, hsa-miR-6805-3p, hsa-miR-6806-5p, hsa-miR-6808-5p, hsa-miR-6817-3p, hsa-miR-6824-3p, hsa-miR-6825-5p, hsa-miR-6830-3p, hsa-miR-6833-3p, hsa-miR-6838-5p, hsa-miR-6851-3p, hsa-miR-6851-5p, hsa-miR-6852-3p, hsa-miR-6856-5p, hsa-miR-6866-3p, hsa-miR-6870-5p, hsa-miR-6873-3p, hsa-miR-6873-5p, hsa-miR-6875-3p,
hsa-miR-6875-5p, hsa-miR-6878-5p, hsa-miR-6883-5p, hsa-miR-6884-3p, hsa-miR-6884-5p, hsa-miR-6885-3p, hsa-miR-6886-3p, hsa-miR-6891-3p, hsa-miR-6893-5p, hsa-miR-6894-5p, hsa-miR-7-5p, hsa-miR-708-5p, hsa-miR-7106-5p, hsa-miR-7109-5p, hsa-miR-7110-3p, hsa-miR-7111-5p, hsa-miR-7154-3p, hsa-miR-7158-3p, hsa-miR-7160-5p, hsa-miR-744-5p, hsa-miR-765, hsa-miR-766-5p, hsa-miR-769-5p, hsa-miR-7845-5p, hsa-miR-7847-3p,
hsa-miR-8056, hsa-miR-8064, hsa-miR-8085, hsa-miR-8089, hsa-miR-8485, hsa-miR-877-3p, hsa-miR-887-3p, hsa-miR-892b, hsa-miR-9-5p, hsa-miR-92a-3p, hsa-miR-92b-3p, hsa-miR-93-5p, hsa-miR-939-5p, hsa-miR-940, hsa-miR-942-5p, hsa-miR-96-3p, hsa-miR-96-5p, hsa-miR-98-3p, hsa-miR-98-5p, hsa-miR-99a-5p, hsa-miR-99b-3p

microRNA set: negative regulation of neuron death (GO:1901215)
